# NR1H2 (nuclear receptor subfamily 1 group H member 2)

Organism: Homo sapiens
Source: ChEA3 tissue library, breast
Content: genes co-expressed with the factor in samples of this tissue

Co-expressed genes (300):
FBXW5, ZNF787, FKBP8, ZNF524, RNH1, STRN4, IRF2BP1, SCAF1, STK11, ZNF865, NELFB, FPGS, AP2A1, COPE, CSNK1G2, UBXN6, SHKBP1, JOSD2, TSSC4, SIRT6, OGFR, TP53I13, PFKL, DVL1, TMEM250,
FASTK, MED16, ZFPL1, SH3GL1, ABHD17A, NOSIP, NUCB1, SBNO2, TPRA1, MPG, PWWP2B, MAP3K11, SSNA1, VPS51, UNC45A, MBD3, TBC1D17, ARL6IP4, BTBD2, MAP2K2, IKBKG, TSC22D4, SSBP4, WDR18, ECSIT,
PRPF31, LRP3, MED25, CTBP1, SNAPC2, PTOV1, ZBTB45, ZYX, MAP1S, ZNF628, POLRMT, CPTP, INAFM1, PLEKHM2, SIX5, PPP1R12C, HSPBP1, SCRN2, LONP1, SLC39A3, SDF4, TAF6L, DAPK3, DOHH, CHMP6,
SLC75A1, STX10, ZNF205, ZNF653, RNPEPL1, GPAA1, ACTR1B, PIAS4, SF3A2, PPP2R1A, AKT1S1, TMEM129, SHARPIN, FZR1, FAM89B, PCIF1, DPP7, MVB12A, PGAP6, GPR137, FIZ1, ZNF784, PPP1R37, ZNF358, EML3,
LZTS2, CTDSP1, BCAT2, PGLS, PDLIM7, ARMC5, ARHGDIA, FAM234A, CD151, IRF3, RPL18, SCAND1, MXD4, PAK4, EPN1, GSK3A, TMEM259, TMUB1, USP20, PHPT1, GIPC1, RBM42, NR2F6, POLD1, TREX1,
TMED1, ANAPC2, WDR24, PIM3, KLC2, PIP5K1C, SLC25A1, FAM174C, MCRIP1, CENPB, XAB2, DCAF15, ALDH16A1, SLC52A2, SLC33A2, CHPF, SLC38A10, UBTD1, SLC66A1, CTU2, ZNF282, GNA11, SCAP, ENKD1, MRPL41,
ERF, NCKIPSD, UBE2M, RPS6KA4, ABHD16B, SLC39A13, PNKP, ZER1, ATP13A2, BORCS8-MEF2B, KEAP1, STK25, TBC1D10B, INF2, AGAP3, ZBTB17, STUB1, ZNF672, LYPLA2, NUDT18, CCDC85B, RNF31, DHPS, CCDC106, RPUSD1,
TBL3, METTL26, MIB2, BCL3, BAX, DRAP1, TBKBP1, ZNF837, MEX3D, SLC4A2, ADRM1, GTPBP6, TOLLIP, ZNF775, BCAR1, TSPO, CAPN10, CAMTA2, ABTB1, MYDGF, ZDHHC1, HSF1, MAN2B1, HES4, R3HCC1,
ENDOG, ZNHIT2, DDX49, DGKQ, MBOAT7, B3GAT3, FBXL19, ALDOA, RABL6, TGFB1I1, YIF1B, PLD3, TPGS1, H1-10, LMF2, RAB11B, DGCR6L, AIP, USP19, CHMP1A, CLASRP, SRF, ZNF668, TSR3, MAFK,
HGS, ZNF219, FBXW9, PSKH1, SLC2A4RG, SPATA2L, B4GALT7, PLPPR2, CIC, TFE3, WDR81, UBALD1, TAF6, ZNF213, TLE5, NAGLU, RAVER1, ZNF316, DDX41, PRR7, AGTRAP, NECTIN2, ANTKMT, SPNS1, KATNB1,
CYB5R3, SLX1A, ZFTRAF1, GRAMD1A, MIIP, ZNF777, TYK2, TRMT2A, BCKDHA, SCAMP4, PPP1R14B, INPP5E, FAAP100, PPP6R1, ATAD3A, RFNG, ISOC2, TBC1D10A, NAA80, SGTA, C11orf68, RUSF1, RABEP2, MZT2B, SMIM29,
VASN, GLIS2, TRABD, TCEA2, NOC4L, PPP4C, NT5C, SNTA1, GPS1, ATG2A, ZNF444, LMNA, CNPPD1, VASP, BAP1, NIBAN2, ZGPAT, SEPTIN9, GPSM1, CAPN15, AURKAIP1, PEF1, CAPNS1, PEX14, PKN1
